NKRF (NFKB repressing factor)
Homo sapiens, ChEA3 tissue library, liver

Content: genes co-expressed with the factor in samples of this tissue

Co-expressed genes (300):
NOLC1, GZF1, DDX20, ELOCP19, CTC-360J11.4, FAM199X, ETF1, MAK16, GNRH1, ZNF182, DGKZP1, EEF1B2P3, RPL39P34, CNTF, SYNCRIP, TFCP2, PITX3, CTB-47B8.1, SIRT1, DDX3X, ZBTB2, NUP98, IPPK, IQCB1, GTF3C4,
PPRC1, DDX21, TSR1, NUP160, RP11-75A9.3, WDR48, RPL5P21, KCTD9, RP11-51L5.2, ZNF416, POP1, MED14, HAUS6, E2F3, IPO5, SMIM13, NDC1, RBM22, ZNHIT6, RPSAP61, RPL7P57, ZCCHC3, AC108448.2, IPO7, TAF5,
U51561.1, MCMBP, UBE2V1P11, GLMN, ZNF17, RBM44, SERBP1, RP4-706A16.3, RPL3P13, CHRNA10, AC011290.5, AC079325.5, RP11-351O1.3, RP11-63K6.4, ZDHHC5, DDX1, ICE1, TPT1P6, CCL1, ARTN, DNA2, RP11-146F11.2, GART, CCT8, CSE1L,
DNTTIP2, PKN2, RP11-700P18.2, NAA25, CRNKL1, XRCC5, TARS1, RAD18, NOL11, BCAS2P1, NUP153, FBXO45, RFXAP, RPL6, ZNF195, LL0XNC01-240C2.1, CCNT1, AC006195.2, DBIP2, PNPLA8, OR4F8P, NUP205, TOP2B, LIN9, AC009474.2,
RP11-419N10.5, SF3B3, ABCE1, DHX15, TMSB4XP1, EIF4BP4, CCNK, SPRTN, DCLRE1CP1, CDC7, XPO1, POLA1, FTSJ1, ESX1, ERI1, NPM1, RPL4P5, MAP2K4P1, LDHAL6DP, MTA2, DHX9, SRSF1, GGTLC1, RFWD3, AC108463.2,
AC006026.1, BAZ1B, TPT1P7, YRDC, NOC3L, RRM1, RCOR1, TRBV4-1, HMGA1P5, NUDCD1, RPGR, HNRNPR, ANAPC1, RP2, HNRNPA1P63, WDR3, XRN2, GTF2IP5, EPRS1, EIF5AP4, MRRFP1, AP000349.1, AP000349.2, KDM7A, FCF1P2,
USP32P3, CKAP5, ADH5P4, RP11-416A17.1, DNASE2B, GPR3, RBM27, ZWILCH, ZNF530, MSL1, RPL23AP41, SPDL1, AC092610.12, WDR35, DCLK2, URB2, NUP107, CUL1, MASTL, CLP1, NAA15, PPAT, RPL35P5, RP11-613M10.9, CDCA2,
BCOR, SRSF10, UTP14A, KDM1A, EIF4B, EIF3M, COPS2, TSLIG3B, RPSA, TEX10, ZNF644, AC079741.2, RANBP6, KCNK7, NUCLEOLIN, RP11-20O24.4, RP11-467I20.3, ST13P13, GEMIN5, XRCC6, RP11-746M1.8, SMCHD1, CSRNP2, CCT6A, DEFT1P,
HNRNPA1, POLR3F, TRIT1, U2SURP, KIAA0753, CNN2P9, EXO1, SSRP1, RP11-392E22.3, UTF1, RP11-585F1.8, FUNDC2P4, TICRR, GAPDHP52, TCF15, KMT5A, CCDC160, HEATR1, OXSR1, KHDRBS1, PMCH, HNRNPK, RP11-724O16.1, GTPBP4, UBE2E1,
PRKCI, DHX40, TOPBP1, GSPT1, OR1F12P, RP11-152F13.10, HFM1, TFAM, RP11-366M4.11, ZBTB26, KRTAP5-5, EIF3A, CPAP, OR52B3P, ZSCAN12, CH17-124M20.1, NEDD1, AHCTF1, ERCC6L, MTND3P21, STIL, FANCI, ZBTB24, UBR1, CRYBA1,
KIF11, YWHAG, CENPP, BTNL2, SET, RAC1P3, SMC3, RPS3AP5, TWNK, LMNB1, DMRTC1, RP11-130L8.3, ODAD2, CDC25A, INTS2, ZNF146, NUP58, TGS1, ZNF256, ELK1, RPL7A, NSMAF, GMPS, MTND1P22, RUMY4,
BRD1, TXNP5, CCNJ, ATP5MC2P4, TEAD1, RANBP2, IGLJ1, CEBPZ, TREX2, CARNMT1, RPS20P14, DDX50, SLC37A3, PURB, UBA2, MTCP1, PDCD11, RPF1, CAPRIN1, ZCCHC8, BRAFP1, ZFR, RP11-564D11.3, TRBJ2-6, XPO4
